Curated Gene Ontology annotations of one organism
Evidence codes: ISS sequence or structural similarity

mitochondrial inner membrane (cellular component, GO:0005743)
- MT-CYB (Cytochrome b): located in, ISS

Organism: Sorex vagrans
